Organism: Mus musculus (genes given as human orthologs)
Source: Harmonizome dataset MPO Gene-Phenotype Associations
Set type: phenotype
Association: gene-phenotype associations from phenotyping studies of knockout mice
Measurement: association by various assays depending on phenotype

Genes (19):
EN1, EN2, FGF17, FGF8, FGFR1, FOXB1, GBX2, GLI3, KAT6B, LRP6, MID1, OTX1, OTX2, PAX5, SUZ12, TAL2, TFAP2D, UNC5C, WNT1

Gene list: abnormal inferior colliculus morphology
any structural anomaly of the paired inferior eminence of the mesencephalic tectum that is involved in preliminary visual processing, and control of eye movements (Mammalian Phenotype Ontology, MP_0000776)
Link: http://www.informatics.jax.org/searches/Phat.cgi?id=MP:0000776
